ILOPROST
Homo sapiens, Probes & Drugs

Targets (8):
- HPGDS (hematopoietic prostaglandin D synthase): biochemical pActivity 5.99
- PTGER1 (prostaglandin E receptor 1): biochemical pActivity 7.96
- PTGER2 (prostaglandin E receptor 2): biochemical pActivity 5.73
- PTGER3 (prostaglandin E receptor 3): biochemical pActivity 7.25
- PTGER4 (prostaglandin E receptor 4): biochemical pActivity 6.55
- PTGFR (prostaglandin F receptor): biochemical pActivity 6.21
- PTGIR (prostaglandin I2 receptor): biochemical pActivity 7.96
- SLCO2A1 (solute carrier organic anion transporter family member 2A1): biochemical pActivity 5.19
